aromatic amino acid metabolic process
Canis lupus familiaris, Gene Ontology annotations

The chemical reactions and pathways involving aromatic amino acid family, amino acids with aromatic ring (phenylalanine, tyrosine, tryptophan).

Identifier: GO:0009072
Synonyms: aromatic amino acid family metabolic process; aromatic amino acid family metabolism
Parent terms: is a amino acid metabolic process; is a carboxylic acid metabolic process
Child terms with annotated genes: aromatic amino acid biosynthetic process (2); aromatic amino acid catabolic process (20); 'de novo' NAD+ biosynthetic process from L-tryptophan (8)
Aspect: biological process
Evidence codes: IEA electronic annotation

Genes annotated directly: involved in, IEA (10):
- TPH1 (tryptophan hydroxylase 1)
- GSTZ1 (glutathione S-transferase zeta 1)
- HPD (4-hydroxyphenylpyruvate dioxygenase)
- FAH (fumarylacetoacetate hydrolase)
- HPDL (4-hydroxyphenylpyruvate dioxygenase like)
- TH (tyrosine hydroxylase)
- TPH2 (tryptophan hydroxylase 2)
- IL4I1 (interleukin 4 induced 1)
- PAH (phenylalanine hydroxylase)
- TAT (tyrosine aminotransferase)

Further genes annotated to more specific terms (17):
ACMSD AFMID AMDHD1 HAAO HAL HDC HGD IDO1 IDO2 KMO KYNU NADSYN1 PCBD1 QDPR QPRT TDO2 UROC1
